# Synaptic cell, Brain

Organism: Mus musculus
Source: CellMarker 2.0
Tissue: Brain
Condition: normal

Marker genes (2):
- Snap25 (synaptosomal-associated protein 25): experiment (PMID 31680060)
- Syt1 (synaptotagmin I): experiment (PMID 32866962)

Papers: Transcriptional Profiling of Xenogeneic Transplants: Examining Human Pluripotent Stem Cell-Derived Grafts in the Rodent Brain. Stem cell reports 2019 (PMID 31680060) | Neurotoxic microglia promote TDP-43 proteinopathy in progranulin deficiency. Nature 2020 (PMID 32866962)
